Organism: Homo sapiens
Source: Harmonizome dataset HMDB Metabolites of Enzymes
Set type: metabolite
Association: protein-metabolite associations by manual literature curation
Measurement: association by literature curation

Genes (34):
- APOA1 (apolipoprotein A1)
- APOA4 (apolipoprotein A4)
- APOA5 (apolipoprotein A5)
- APOB (apolipoprotein B)
- APOC3 (apolipoprotein C3)
- APOE (apolipoprotein E)
- CD36 (CD36 molecule (CD36 blood group))
- CEL (carboxyl ester lipase)
- CES1 (carboxylesterase 1)
- CETP (cholesteryl ester transfer protein)
- CPT1A (carnitine palmitoyltransferase 1A)
- CPT1B (carnitine palmitoyltransferase 1B)
- CPT2 (carnitine palmitoyltransferase 2)
- DGAT1 (diacylglycerol O-acyltransferase 1)
- DGAT2 (diacylglycerol O-acyltransferase 2)
- LIPA (lipase A, lysosomal acid type)
- LIPC (lipase C, hepatic type)
- LIPE (lipase E, hormone sensitive type)
- LIPF (lipase F, gastric type)
- LIPG (lipase G, endothelial type)
- LPL (lipoprotein lipase)
- MGLL (monoglyceride lipase)
- MOGAT1 (monoacylglycerol O-acyltransferase 1)
- MOGAT2 (monoacylglycerol O-acyltransferase 2)
- MOGAT3 (monoacylglycerol O-acyltransferase 3)
- MTTP (microsomal triglyceride transfer protein)
- P4HB (prolyl 4-hydroxylase subunit beta)
- PLB1 (phospholipase B1)
- PNLIP (pancreatic lipase)
- PNLIPRP1 (pancreatic lipase related protein 1)
- PNLIPRP2 (pancreatic lipase related protein 2 (gene/pseudogene))
- PNPLA3 (patatin like domain 3, 1-acylglycerol-3-phosphate O-acyltransferase)
- PNPLA4 (patatin like domain 4, phospholipase and triacylglycerol lipase)
- SLC27A1 (solute carrier family 27 member 1)

Gene list: TG(22:4(7Z,10Z,13Z,16Z)/20:3n6/22:6(4Z,7Z,10Z,13Z,16Z,19Z))
Link: http://www.hmdb.ca/metabolites/HMDB54809
